Organism: Homo sapiens
Source: ChEA3 tissue library, lung
Content: genes co-expressed with the factor in samples of this tissue

Co-expressed genes (300):
KDM4D, HMGA1P1, SETP8, NRBF2P1, FAM8A5P, ENTR1P2, ANKRD60, LYPLA2P1, RP3-400B16.2, SOCS5P3, KRTAP4-5, RP11-414C16.1, RP11-449L13.2, SETP4, OR1N2, AMD1P2, RCC2P8, AC092568.1, ALG3P1, CHCHD4, DGAT2L6, PMM2P1, RP11-119F19.4, RP11-10G12.2, ERHP1,
IPO4, RAD23BP1, AC013268.3, RP1-292B18.1, RP11-791G16.4, RP11-728D14.6, NUS1P3, TUBB8P10, CDC123, ERP29P1, MTHFD1, ATP8B1, RP1-144F13.4, PFN1, RP11-64C12.7, TUBA1C, PSG10P, RP11-449H3.3, PPM1G, NUCLEOLIN, AC006539.3, HNRNPA3P1, NABP2, ENO1, HGH1,
RP11-609L3.1, TMED9, POP1, RP11-857B24.3, PKMP5, RP11-173E2.1, RBM42, CHAF1A, DEAF1, TPI1P4, SET, MTG1, TTI1, KPNA2, CCT7, C1QBP, UNG, TCOF1, RP11-298C3.2, TPX2, NRSN2, NIPA2, TUBG1, ELAC2, ARHGAP11A,
KIF4A, NOLC1, STIP1, GCSH, CAVIN3, RACGAP1, WASF1, AP1S1, NCAPH, BOLA2B, CENPH, GAPDHP40, IFRD2, MCM4, LIG1, SPAG5, DTL, NOB1, RP11-615J4.4, FKBP4, EBNA1BP2, AHCY, CDC25A, RFWD3, GOT2,
PRMT5, CCT3, EFTUD2, PRIM1, PLK1, RP1-102E24.9, SETP1, EXO1, CTD-2315A10.2, ORC1, MPRIPP1, PGAM4, CCDC86, ALYREF, KIF2C, UHRF1, CDC45, RRS1, LMNB2, RUVBL1, SSRP1, TOMM40, ABCF2, TUBB8P9, SAE1,
RPL15P18, TSR1, NBPF17P, CDC20, ZWINT, H2AX, CEP55, PAICS, HMMR, FEN1, NCAPG, RPL23AP64, KARS1, SMARCD1, CDCA5, BUB1B, NONO, AAMP, AC019050.1, FTSJ3, ASPH, UCK2, TRIM28, SNRPB, CCNA2,
STOML2, RAB9BP1, MRGBP, SLC39A9, CCT5, CCT2, TCP1, DDX54, MCM7, POM121B, FTOP1, PES1, ZMYND19, TIMELESS, NCAPD2, RPL35, AC010878.3, POLR3B, CCT4, SOCS5P4, RRP1B, EIF4HP2, ATP5F1B, TFB2M, TRAP1,
CENPO, FOXM1, CDK1, ESPL1, PRC1, CCNF, SUPT16H, NDC1, MRPL49, LRRC59, MSH6, GTF2IP14, RPL21P23, ADISSP, CHCHD3, MYBL2, MCM2, SRM, RP11-156F23.2, EIF5A, MRPL4, PSMD7, SIGMAR1, DSCC1, SNRPA,
DPCD, KIF22, GLE1, KIF23, CKAP2L, MCM6, UBA52P8, NPM1, TYMS, TIMCC, YKT6, GTSE1, IMMT, SHCBP1, GEMIN5, MRPL12, TEDC2, SUB1P1, DEPDC1, RRM1, SPDL1, PEMT, DHFR, MRPL37, TTK,
FANCI, MTFR2, SLC25A22, WDHD1, ZNF511, SMYD5, NUF2, BOP1, PTBP1, NAT10, GRWD1, RPSAP75, RITA1, RUMY4, RPS4XP14, DEPDC1B, CAD, ERCC1, TRMT61A, FBL, TARS1, VARS1, CYP51A1P2, NOL11, UTP14A,
SETP17, CSE1L, LMNB1, DDIAS, NETO2, ENTR1, VDAC1, YDJC, NUP188, KIF11, POC1A, NME2, NOL10, XRCC5, DENR, ATAD3A, KNSTRN, HSPD1, KIF20A, LSM12P1, RP11-665C16.9, HSPBP1, BUB1, INCENP, SLC25A5P2,
RUMY2, PLK4, ERCC6L, HNRNPAB, FANCG, AC004076.9, DARS2, CAPRIN1, NOC2L, ANLN, HSPA9, GEMIN4, MCM5, MRPL30, CCT8, PRR11, BMS1, RUMY3, RP11-548K12.1, FH, MSH2, NCAPG2, AHSA1, ARMC6, IMPDH2

Transcription factor: PA2G4 (proliferation-associated 2G4)
